GO term: regulation of ERK1 and ERK2 cascade
Species: Bos taurus
Database: Gene Ontology annotations
Description: Any process that modulates the frequency, rate or extent of signal transduction mediated by the ERK1 and ERK2 cascade.
Identifier: GO:0070372
Synonyms: regulation of ERK1 and ERK2 signaling pathway; regulation of ERK1 and ERK2 signalling pathway; regulation of ERK1/2 cascade
Parent terms: is a regulation of MAPK cascade
Regulates: regulates ERK1 and ERK2 cascade
Child terms with annotated genes: negative regulation of ERK1 and ERK2 cascade (26); positive regulation of ERK1 and ERK2 cascade (92)
Aspect: biological process
Evidence codes: IBA biological aspect of ancestor; IEA electronic annotation; ISS sequence or structural similarity

Genes annotated directly (6):
- IL1A (interleukin 1 alpha): involved in, IBA
- SACK1D (scaffolding CK1 anchoring protein D): involved in, ISS; IBA; IEA
- STYX (serine/threonine/tyrosine interacting protein): involved in, IBA; IEA
- YWHAZ (tyrosine 3-monooxygenase/tryptophan 5-monooxygenase activation protein zeta): involved in, ISS; IEA
- APIP (APAF1 interacting protein): involved in, ISS; IEA
- IL1B (interleukin 1 beta): involved in, IBA; IEA

Genes annotated directly: involved in, IEA (9):
EPHA7, EPHB1, ERBB2, FN1, PKHD1, RASGRP1, ROS1, SYK, ZDHHC17

Further genes annotated to more specific terms (114):
ADCYAP1 ADIPOQ ADRB3 AGER ALKAL2 ALOX15 ANGPT1 APOE ARHGAP8 ARRB1 ARRB2 CARD9 CCL3 CD36 CD44 CD74 CHI3L1 CIB1 CRKL CSF1R CXCL17 DNAJC27 DSTYK DUSP10 DUSP15
DUSP29 DUSP6 DUSP9 EGFR EMILIN1 EPHA4 EPHB2 F2R F2RL1 FBLN1 FGF1 FGF19 FGF2 FGF21 FGF23 FGF4 FGFR3 FGFR4 FGG FLCN FSHR G3MZX4 GAREM1 GCG GCNT2
GLIPR2 GPER1 GPR183 GPR55 HAND2 HRAS HTR2A HTR2B IGF1 IL26 ITGB1BP1 KDR MAP3K12 MAPK3 MC5R MISO1 MOS MT3 NDRG4 NHERF1 NODAL NOTCH1 NOTCH2 NPS NPSR1
NTRK1 OPRM1 OR2AT2B P2RY6 PDE8A PDE8B PDGFA PDGFRB PRKCA PRKD2 PRXL2C PTK2B PTPN1 PTPN11 PTPN22 PTPRC PYCARD RAMP3 RANBP9 RAP1A RAPGEF2 SEMA7A SERPINF2 SPRED1 SPRED2
SPRED3 SPRY1 SPRY2 SPRY4 SRC SYNJ2BP TEK TGFB1 THPO TIRAP TNFRSF11A TNFSF11 TNIP1 TREM2
